microRNA set: glycogen granule (GO:0042587)
Species: Rattus norvegicus
Database: miEAA, GO Annotations indirect mature

microRNAs (1):
- rno-miR-122-5p
